cd4-positive, alpha-beta t cell differentiation
Homo sapiens, Harmonizome dataset GO Biological Process Annotations 2015

The process in which a relatively unspecialized T cell acquires specialized features of a mature CD4-positive, alpha-beta T cell. (Gene Ontology, GO_0043367)

Link: http://amigo.geneontology.org/amigo/term/GO:0043367
Set type: biological process

Genes (23):
- ATP7A (ATPase copper transporting alpha)
- BATF (basic leucine zipper ATF-like transcription factor)
- BCL3 (BCL3 transcription coactivator)
- BRAF (B-Raf proto-oncogene, serine/threonine kinase)
- FOXP1 (forkhead box P1)
- FUT7 (fucosyltransferase 7)
- GATA3 (GATA binding protein 3)
- IL12B (interleukin 12B)
- IL18R1 (interleukin 18 receptor 1)
- IL4 (interleukin 4)
- LEF1 (lymphoid enhancer binding factor 1)
- NCOR1 (nuclear receptor corepressor 1)
- NKX2-3 (NK2 homeobox 3)
- PAX1 (paired box 1)
- PTGER4 (prostaglandin E receptor 4)
- RC3H1 (ring finger and CCCH-type domains 1)
- RC3H2 (ring finger and CCCH-type domains 2)
- RELB (RELB proto-oncogene, NF-kB subunit)
- RORA (RAR related orphan receptor A)
- RORC (RAR related orphan receptor C)
- RSAD2 (radical S-adenosyl methionine domain containing 2)
- SATB1 (SATB homeobox 1)
- SEMA4A (semaphorin 4A)
